Organism: Homo sapiens
Source: Enrichr library Rummagene signatures
Set type: gene sets mined from supplementary tables of open-access papers
Resource: https://rummagene.com/

Labelled up (32):
- ACAD8 (acyl-CoA dehydrogenase family member 8)
- AKR1B1 (aldo-keto reductase family 1 member B)
- ALAS1 (5'-aminolevulinate synthase 1)
- ARL6IP5 (ARF like GTPase 6 interacting protein 5)
- BCL3 (BCL3 transcription coactivator)
- CCNDBP1 (cyclin D1 binding protein 1)
- CHST10 (carbohydrate sulfotransferase 10)
- EXOSC5 (exosome component 5)
- FLNC (filamin C)
- GNB2 (G protein subunit beta 2)
- GPD1L (glycerol-3-phosphate dehydrogenase 1 like)
- HSPA1A (heat shock protein family A (Hsp70) member 1A)
- HSPA4 (heat shock protein family A (Hsp70) member 4)
- HSPB1 (heat shock protein family B (small) member 1)
- HSPB3 (heat shock protein family B (small) member 3)
- HSPB7 (heat shock protein family B (small) member 7)
- MCTS1 (MCTS1 re-initiation and release factor)
- MORF4L2 (mortality factor 4 like 2)
- NDUFS1 (NADH:ubiquinone oxidoreductase core subunit S1)
- NFKBIB (NFKB inhibitor beta)
- NNT (nicotinamide nucleotide transhydrogenase)
- RAB1A (RAB1A, member RAS oncogene family)
- SEC62 (SEC62 preprotein translocation factor)
- SRSF2 (serine and arginine rich splicing factor 2)
- STRAP (serine/threonine kinase receptor associated protein)
- THY1 (Thy-1 cell surface antigen)
- TLE5 (TLE family member 5, transcriptional modulator)
- TNFRSF12A (TNF receptor superfamily member 12A)
- TRIP12 (thyroid hormone receptor interactor 12)
- UBXN4 (UBX domain protein 4)
- UROD (uroporphyrinogen decarboxylase)
- YIF1A (Yip1 interacting factor homolog A, membrane trafficking protein)

Gene list: PMC3102668-pone.0019774.s020.xls-LT10 Vs LT9-up Regulation-Human Gene
Study: PMC3102668
